Organism: Schizosaccharomyces pombe
Source: PomBase single-locus phenotype annotations

Genes whose perturbation gives this phenotype (5):
- cdc2 (cyclin-dependent protein kinase Cdk1/Cdc2): cdc2-as (amino_acid_mutation, Not assayed or wild type, microscopy) PMID:23222840
- plo1 (Polo kinase Plo1): plo1-ts41 (unknown, Not assayed or wild type, microscopy) PMID:23222840
- shk1 (PAK-like kinase Shk1): orb2-34 (unknown, Not assayed or wild type, microscopy) PMID:14506270
- tea1 (cell end marker Tea1): tea1delta (deletion, microscopy) PMID:14506270
- ucp3 (GTPase-activating protein Ucp3): ucp3+ (wild_type, Overexpression, microscopy) PMID:21107719

Further genes annotated to more specific terms (39):
- kap111 (karyopherin Kap111)
- ash2 (Set1C complex and Lid2 complex subunit Ash2-trithorax family)
- spn4 (septin Spn4)
- mas5 (DNAJ domain-containing protein Mas5)
- cdc15 (F-BAR domain protein Cdc15)
- tea3 (cell end marker Tea3)
- agn1 (cell wall glucan endo-1,3-alpha-glucosidase Agn1)
- pps1 (CDP-diacylglycerol-serine O-phosphatidyltransferase Pps1)
- spn1 (septin Spn1)
- sst2 (AMSH-like ubiquitin-specific protease)
- tea4 (tip elongation aberrant protein Tea4)
- amo1 (nuclear rim protein Amo1)
- gef1 (RhoGEF for Cdc42 (Gef1))
- rgf1 (RhoGEF family guanine nucleotide exchange factor Rgf1)
- mob2 (protein kinase activator Mob2)
- rpl3001 (60S ribosomal protein eL30)
- dma1 (mitotic spindle checkpoint ubiquitin ligase Dma1)
- ssa2 (heat shock protein Ssa2)
- yaf9 (NuA4 and Swr1 complex YEATS family subunit Yaf9)
- cdc42 (Rho family GTPase Cdc42)
- syt22 (guanyl-nucleotide exchange factor)
- fic1 (contractile ring-membrane anchor Fic1)
- btn1 (battenin CLN3 family protein)
- vps24 (ESCRT-III subunit protein VPS24)
- cki3 (serine/threonine protein kinase (CK1 family) Cki3)
- nop52 (Nop52 family nucleolar protein)
- tbf1 (DNA-binding factor Trf1)
- kin1 (MARK/PAR-1 kinase Kin1)
- hsf1 (DNA-binding transcription factor Hsf1)
- eng1 (cell septum surface endo-1,3-beta-glucanase Eng1)
- arf6 (ADP-ribosylation factor-like protein Arf6)
- end4 (clathrin adaptor End4)
- mid2 (septin ring organizing protein)
- cyk3 (cytokinesis protein Cyk3)
- ssp1 (calcium/calmodulin-dependent (CaMKK) protein kinase Ssp1)
- pom1 (DYRK family cell polarity protein kinase Pom1)
- tip1 (CLIP170 family protein Tip1)
- cdc10 (DNA-binding transcription factor, MBF transcription factor complex subunit Cdc10)
- imp2 (F-BAR domain protein Imp2)

Phenotype: abnormal NETO
A regulation phenotype observed in the vegetative growth phase of the life cycle in which the switch from the monopolar to bipolar mode of cell growth (new end take-off; NETO) is abnormal.
Identifier: FYPO:0000147
Synonyms: abnormal cell growth mode switching, monopolar to bipolar; abnormal NETO during vegetative growth; abnormal new end take-off; abnormal switch from monopolar to bipolar cell growth
Parent terms: is a abnormal regulation of establishment or maintenance of cell polarity
Child terms with annotated genes: premature NETO (6); abolished NETO (30); decreased NETO (13); abnormal NETO in daughter cells (2)
